Set: chds
Species: Homo sapiens
Database: Harmonizome dataset GeneRIF Biological Term Annotations
Set type: biological term
Association: gene-biological term associations from literature-supported statements describing functions of genes
Measurement: association by literature curation

Genes (8):
- GATA6 (GATA binding protein 6)
- MTRR (5-methyltetrahydrofolate-homocysteine methyltransferase reductase)
- TAB2 (TGF-beta activated kinase 1 (MAP3K7) binding protein 2)
- SOX9 (SRY-box transcription factor 9)
- SENP2 (SUMO specific peptidase 2)
- NKX2-5 (NK2 homeobox 5)
- MTHFR (methylenetetrahydrofolate reductase)
- TFAP2B (transcription factor AP-2 beta)
